PMC6987220-41467 2020 14312 MOESM5 ESM.xlsx-P53 Spheres-6 Names TP53
Homo sapiens, Enrichr library Rummagene transcription factors

Study: PMC6987220
Set type: gene sets mined from supplementary tables of open-access papers
Resource: https://rummagene.com/

Genes (375):
A4GALT, ACTG2, AFDN, AGFG1, AK4, AK4P3, AK5, AKAP9, AKT1, ALKAL2, ALYREF, ANKRD11, ANXA4, APLP2, APOE, ARC, ARFGEF1, ARHGAP18, ARHGAP29, ASH1L, ASH2L, ASPM, ATAD2, ATAD5, BARD1,
BBX, BCL11A, BOK, BTG3, BTNL9, C1GALT1, CALB1, CAVIN2, CCDC18, CCDC80, CD200, CD46, CD55, CD81, CDCA7, CDK5RAP2, CDV3, CEBPZ, CEBPZOS, CENPF, CENPK, CENPM, CENPU, CEP70, CFAP95,
CFAP97, CFLAR, CHD2, CHD3, CHN1, CHPF, CHPT1, CHST2, CHST8, CITED4, CKAP2, CLSPN, COL13A1, COL5A2, COL6A2, COXFA4L2, CPNE2, CSNK1E, CSRP2, CTBP2, CTDSPL, CTH, CYB5A, CYP1B1, DAAM1,
DCP2, DDIT4, DESI2, DGCR6, DGCR6L, DHFR, DHFR2, DIPK1B, DLGAP5, DPP4, DPYSL3, DRAXIN, DTNB, E2F1, EGLN3, EHBP1, EIF2AK2, EIF4G3, ELMOD1, EML4, ESCO2, ETNK2, EVL, FAF1, FAM124A,
FAM89A, FBN2, FBXO5, FEZ1, FGF19, FKBP1B, FLNB, FLVCR1, FMNL2, FOXD1, FZD7, GAMT, GCC2, GDF3, GLRX, GMCL1, GMCL2, GNG4, GRAMD1A, GRK6, GSTT1, GULP1, H1-2, H1-3, H1-4,
H2AC20, H4C1, H4C11, H4C12, H4C13, H4C14, H4C15, H4C16, H4C2, H4C3, H4C4, H4C5, H4C6, H4C8, H4C9, HAGHL, HELLS, HJURP, HLTF, HMG20B, HMGB2, HNRNPA1, HNRNPA1L2, HNRNPA1L3, HOXD8,
HOXD9, IFITM1, IFITM3, IGFBP2, IGFBP7, IGSF8, INAFM1, ITGA6, ITPR2, IVNS1ABP, JAK1, JUND, KCNF1, KCNQ2, KCTD3, KDM5B, KIF20B, KIF23, KLF13, KMT2A, L1TD1, LAMP5, LAPTM4A, LGALS3BP, LIMS1,
LINGO1, LOXL1, LPIN1, LPL, LPP, LRRC8A, LSAMP, MACF1, MAD2L2, MAP4K4, MCTS1, MCUB, MDFI, METRN, MGAT4B, MIF, MIS18BP1, MKI67, MLEC, MLF1, MRAS, MSH2, MSH6, MT-ND4L, MT-ND6,
MT1X, MT2A, MTA1, MTLN, MTX2, MXI1, MYLIP, NAA35, NAV2, NCAPD3, NETO2, NFE2L3, NID1, NME1-NME2, NME2, NME2P1, NOL3, NOS3, NPC2, NRN1, NRP2, NT5DC2, NUSAP1, OLFML3, OSBPL8,
PAM16, PAWR, PBX1, PCM1, PCSK9, PDK1, PEG10, PGBD5, PHLDA2, PID1, PIEZO1, PIK3AP1, PKN2, PLAAT3, PLEKHA3, PLLP, PLOD1, PLPPR5, PMP22, PMS1, PNKP, POLR3G, PON2, PPIC, PPP1R14A,
PPP3CA, PRC1, PRKDC, PSMB8, PSMB9, PTHLH, PTPN12, PTPRF, PTPRZ1, QSER1, RAB31, RAD51AP1, RALB, RANBP2, RBPMS, RFC1, RIF1, RIPOR2, RNASET2, RNF168, RNF187, RNF8, ROCK2, ROR1, RPP25,
RRBP1, S100A16, SACK1D, SATB2, SCAF8, SCARB1, SCGB3A2, SDC2, SEMA3E, SEPHS1, SERTAD4, SFRP1, SFRP2, SGO2, SHISA3, SIM2, SKAP2, SLC16A1, SLC16A3, SLC22A3, SLC25A36, SLC39A10, SLC4A7, SLCO4A1, SLK,
SMC1A, SMC3, SMC4, SMCHD1, SMYD2, SORBS2, SOX1, SOX13, SOX8, SPATS2L, SPC25, SPHK1, SPP1, SPRY4, SPTBN1, SQLE, SRPK1, ST8SIA4, STAG2, STAT3, STMN2, SUPT16H, SUZ12, SVIL, SYNE2,
SYT1, SYT6, TANC1, TAP1, TCN2, TENM3, TGFB1I1, THY1, TJP1, TMEFF2, TMEM132B, TMEM171, TMEM18, TMEM88, TMPO, TNRC6C, TOMM5, TOP2A, TOX2, TPD52, TPR, TPST2, TPTEP2-CSNK1E, TPX2, TSPO,
TTF2, TUNAR, UACA, UBALD2, UBE2M, UBE2T, URI1, USP1, USP18, USP41P, USP44, UTF1, UTRN, UXS1, VASH2, VCAN, VMP1, VWA1, XPO1, ZC3H11A, ZC3H11B, ZIC2, ZMYND8, ZNF467, ZNF638
